Organism: Xenopus laevis
Source: Gene Ontology annotations
Aspect: molecular function
Evidence codes: IEA electronic annotation; ISS sequence or structural similarity

Genes annotated directly (1):
- nudt16.L (nudix hydrolase 16 L homeolog): enables, ISS; IEA

GO term: dIDP phosphatase activity
Catalysis of the reaction: dIDP + H2O = dIMP + H+ + phosphate.
Identifier: GO:0097383
Parent terms: is a nucleoside diphosphate phosphatase activity
